NAD+ binding
Aspergillus nidulans FGSC A4, Gene Ontology annotations

Binding to the oxidized form, NAD, of nicotinamide adenine dinucleotide, a coenzyme involved in many redox and biosynthetic reactions.

Identifier: GO:0070403
Synonyms: NAD (oxidized) binding; oxidized NAD binding; oxidized nicotinamide adenine dinucleotide binding
Parent terms: is a anion binding; is a NAD binding
Aspect: molecular function
Evidence codes: IDA direct assay; IEA electronic annotation; ISS sequence or structural similarity

Genes annotated directly (2):
- nmrA: enables, IDA PMID:12764138
- AN2882: enables, IEA; ISS

Genes annotated directly: enables, IEA (11):
AN10449, ANIA_07008, ANIA_06215, ANIA_01782, ANIA_10471, ANIA_08921, AN11873, ANIA_07238, AN7461, AN1226, ANIA_11067
